Compounds and their targets, DGIdb
Organism: Homo sapiens

[125I]GDNF (RAT): GFRA1 (GuideToPharmacology)
ARTEMIN: GFRA3 (TTD)
GROWTH DIFFERENTIATION FACTOR 15: GFRAL (agonist; GuideToPharmacology)
LY3463251: GFRAL (agonist; GuideToPharmacology)
GRASP: GFRAL (inhibitor; GuideToPharmacology)
GGSTOP: GGCT (inhibitor; GuideToPharmacology)
DIGERANYL BISPHOSPHONATE: GGPS1 (inhibitor; DTC, GuideToPharmacology)
COMPOUND 47 [PMID: 18800762]: GGPS1 (inhibitor; GuideToPharmacology)
COMPOUND 14 [PMID: 18800762]: GGPS1 (inhibitor; GuideToPharmacology)
COMPOUND 16 [PMID: 18800762]: GGPS1 (inhibitor; GuideToPharmacology)
2-[METHYL-(5-GERANYL-4-METHYL-PENT-3-ENYL)-AMINO]-ETHYL-DIPHOSPHATE: GGPS1 (inhibitor; GuideToPharmacology)
BPH-608: GGPS1 (inhibitor; GuideToPharmacology)
LAURYL ALCOHOL DIPHOSPHONIC ACID: GGPS1 (inhibitor; GuideToPharmacology)
COMPOUND 19 [PMID: 18800762]: GGPS1 (inhibitor; GuideToPharmacology)
BPH-252: GGPS1 (inhibitor; GuideToPharmacology)
BPH-742: GGPS1 (inhibitor; GuideToPharmacology)
BPH-675: GGPS1 (inhibitor; GuideToPharmacology)
[1-HYDROXY-2-(1,1':3',1''-TERPHENYL-3-YLOXY)ETHANE-1,1-DIYL]BIS(PHOSPHONIC ACID): GGPS1 (inhibitor; GuideToPharmacology)
[2-(3-DIBENZOFURAN-4-YL-PHENYL)-1-HYDROXY-1-PHOSPHONO-ETHYL]-PHOSPHONIC ACID: GGPS1 (inhibitor; GuideToPharmacology)
COMPOUND 51 [PMID: 18800762]: GGPS1 (inhibitor; GuideToPharmacology)
(1-HYDROXY-1-PHOSPHONO-2-[1,1';4',1'']TERPHENYL-3-YL-ETHYL)-PHOSPHONIC ACID: GGPS1 (inhibitor; GuideToPharmacology)
COMPOUND 12  [PMID: 12014956]: GGPS1 (inhibitor; GuideToPharmacology)
BPH-715: GGPS1 (inhibitor; GuideToPharmacology)
COMPOUND 1 [OVERHAND ET AL., 1997]: GGPS1 (inhibitor; GuideToPharmacology); FDFT1 (inhibitor; GuideToPharmacology)
GERANYLGERANYL DIPHOSPHATE: GGPS1 (inhibitor; GuideToPharmacology); MVK (inhibitor; GuideToPharmacology)
IPOMEANOL: GGT1 (NCI)
ANABOLIC STEROID: GGT1 (NCI); LPL (NCI); CYP19A1 (NCI)
Somatropin intranasal rhGH: GH1 (TTD)
YPEG-Somatropin: GH1 (TTD)
SOMAVARATAN: GH1 (TTD)
ALBUSOMATROPIN: GH1 (TTD); GHR (TdgClinicalTrial)
SOMATROGON: GH1 (TTD); GHR (agonist; ChEMBL, GuideToPharmacology, TdgClinicalTrial)
SEVIRUMAB: GH1 (inhibitor; ChEMBL)
BVT-A: GHR (TTD)
SKF-110679: GHR (TTD)
EP-51216: GHR (TTD)
EP-51389: GHR (TTD)
PH-794428: GHR (TTD)
Syntropin: GHR (TTD)
AOD9604: GHR (TdgClinicalTrial)
